KIF17 (Homo sapiens): relations recorded in MSigDB transcription factor motif sets

KIF17 has its expression controlled by CREB1; E4F1; MIF; RFX1; TFDP1.